# Weill-Marchesani syndrome 1

Organism: Caenorhabditis elegans
Source: Alliance of Genome Resources disease annotations
Evidence codes: IEA electronic annotation

A Weill-Marchesani syndrome that has material basis in homozygous or compound heterozygous mutation in the ADAMTS10 gene on chromosome 19p13.

Associated genes (1):
- adt-3 (Peptidase M12B domain-containing protein): implicated via orthology, IEA based on ADAMTS10 (Hsa)

Identifier: DOID:0061273
Synonyms: ADAMTS10-RELATED CONDITION; WMS1
Parent terms: is a Weill-Marchesani syndrome; is a autosomal recessive disease
